protein aggregation variant
Caenorhabditis elegans, WormBase phenotype annotations

Variations that result in the accumulation of soluble/insoluble protein aggregates in a particular cell or tissue, compared to control. Protein aggregates are often formed by interactions between misfolded protein molecules and/or deficiencies in proper protein folding.

Identifier: WBPhenotype:0001405
Parent terms: is a protein protein interaction variant
Child terms with annotated genes: protein aggregation induced behavior variant (59)

Genes whose perturbation gives this phenotype (510):
- nhr-119: (RNAi) WBPaper00034765
- F49C12.12: (RNAi) WBPaper00006510
- M03F4.6: (RNAi) WBPaper00006510
- aip-1: (RNAi) WBPaper00033160; (RNAi) WBPaper00031873
- aars-2: (RNAi) WBPaper00006510
- tbb-2: (RNAi) WBPaper00006510
- tba-1: (RNAi) WBPaper00006510
- eef-2: (RNAi) WBPaper00006510
- pas-6: (RNAi) WBPaper00006510; (RNAi) WBPaper00032236
- his-22: (RNAi) WBPaper00034765
- T27E4.12: (RNAi) WBPaper00031384
- spt-16: (RNAi) WBPaper00006510
- nsun-5: (RNAi) WBPaper00031384
- sec-22: (RNAi) WBPaper00031384
- Y57E12AL.6: (RNAi) WBPaper00032236
- skp-1: (RNAi) WBPaper00006510
- atg-3: (allele) WBPaper00042320
- nhr-61: (RNAi) WBPaper00006510
- tsn-1: (RNAi) WBPaper00031384
- mdt-11: (RNAi) WBPaper00034765
- vps-34: (RNAi) WBPaper00031384
- C18E9.7: (RNAi) WBPaper00034765
- bath-4: (RNAi) WBPaper00031384
- trm-61A: (RNAi) WBPaper00034765
- rpl-18A: (RNAi) WBPaper00006510
- hsp-1: (RNAi) WBPaper00006510; (RNAi) WBPaper00053429
- mlt-7: (RNAi) WBPaper00006510
- syf-3 (Pre-mRNA-splicing factor Syf1/CRNKL1-like C-terminal HAT-repeats domain-containing protein): (RNAi) WBPaper00006510
- hsp-16.1: (RNAi) WBPaper00031384
- ptc-3: (RNAi) WBPaper00006510
- rab-1: (RNAi) WBPaper00006510
- mom-4: (RNAi) WBPaper00031384
- C05C8.7: (RNAi) WBPaper00006510; (RNAi) WBPaper00034765
- C06E4.6: (RNAi) WBPaper00034765
- hsp-75: (RNAi) WBPaper00042360
- nhl-3: (RNAi) WBPaper00031384
- ari-1.3: (RNAi) WBPaper00034765
- mdt-29: (RNAi) WBPaper00031384
- his-40: (RNAi) WBPaper00034765
- xpo-2: (RNAi) WBPaper00006510
- cni-1: (RNAi) WBPaper00031384
- F58F9.1: (RNAi) WBPaper00031384
- F21D5.7: (RNAi) WBPaper00031384
- sut-1: (allele) WBPaper00030773
- sec-12: (RNAi) WBPaper00006510
- rps-8: (RNAi) WBPaper00006510
- let-4: (RNAi) WBPaper00006510
- rrc-1: (RNAi) WBPaper00034765
- D2096.14: (RNAi) WBPaper00034765
- rtcb-1 (RNA-splicing ligase RtcB homolog): (RNAi) WBPaper00031384
- C56E10.3: (RNAi) WBPaper00031384
- scav-3: (RNAi) WBPaper00031384
- pha-4: (RNAi) WBPaper00034765
- imb-3: (RNAi) WBPaper00006510
- mdt-6: (RNAi) WBPaper00032236
- F53F1.2: (RNAi) WBPaper00034765
- rpl-5: (RNAi) WBPaper00006510
- nmrk-1: (RNAi) WBPaper00031384
- C56A3.4: (RNAi) WBPaper00031384
- rplp-0: (RNAi) WBPaper00006510
- C26E1.2: (RNAi) WBPaper00034765
- rfl-1: (RNAi) WBPaper00031384
- H18N23.2: (RNAi) WBPaper00034765
- nhr-111: (RNAi) WBPaper00031384
- W01G7.4: (RNAi) WBPaper00031384
- cct-4: (RNAi) WBPaper00006510; (RNAi) WBPaper00034765
- rps-3: (RNAi) WBPaper00006510
- tbc-20: (RNAi) WBPaper00031384
- C47A4.1: (RNAi) WBPaper00031384
- rpn-8 (26S proteasome non-ATPase regulatory subunit 7): (RNAi) WBPaper00006510
- Y38F1A.2: (RNAi) WBPaper00031384
- snrp-200: (RNAi) WBPaper00006510; (RNAi) WBPaper00032236
- hsp-16.21: (RNAi) WBPaper00034765
- vha-8: (RNAi) WBPaper00006510; (RNAi) WBPaper00032236
- his-4: (RNAi) WBPaper00034765
- lgg-3: (RNAi) WBPaper00031384
- unc-62: (RNAi) WBPaper00031384
- smo-1 (Small ubiquitin-related modifier): (allele) WBPaper00035491
- rps-3A: (RNAi) WBPaper00006510
- Y71H2AR.2: (RNAi) WBPaper00031384
- moag-4: (RNAi) WBPaper00037072
- T20D3.6: (RNAi) WBPaper00034765
- epg-6: (allele) WBPaper00042320
- wbp-4: (RNAi) WBPaper00034765
- C09D4.4: (RNAi) WBPaper00031384
- F10C2.5: (RNAi) WBPaper00031384
- mdt-17 (Mediator of RNA polymerase II transcription subunit 17): (RNAi) WBPaper00034765
- snap-29: (RNAi) WBPaper00006510
- F19G12.1: (RNAi) WBPaper00031384
- rpl-22: (RNAi) WBPaper00006510
- snap-1: (RNAi) WBPaper00006510
- stc-1: (RNAi) WBPaper00034765
- mep-1: (RNAi) WBPaper00006510
- ubc-21: (RNAi) WBPaper00031384
- madd-2: (RNAi) WBPaper00031384
- gar-3 (Muscarinic acetylcholine receptor gar-3): (RNAi) WBPaper00041267
- gei-17: (RNAi) WBPaper00034765
- rpl-18: (RNAi) WBPaper00006510
- lir-1: (RNAi) WBPaper00006510
- rme-8: (RNAi) WBPaper00006510
- ztf-8: (RNAi) WBPaper00031384
- nrf-6: (RNAi) WBPaper00034765
- glh-4 (ATP-dependent RNA helicase glh-4): (RNAi) WBPaper00031384
- R144.3: (RNAi) WBPaper00034765
- Y61A9LA.3: (RNAi) WBPaper00031384
- ZC395.4 (uncharacterized protein): (RNAi) WBPaper00031384
- let-711: (RNAi) WBPaper00006510
- cct-2: (RNAi) WBPaper00006510
- ama-1 (DNA-directed RNA polymerase II subunit RPB1): (RNAi) WBPaper00006510
- vps-4: (RNAi) WBPaper00006510; (RNAi) WBPaper00032236
- pink-1: (RNAi) WBPaper00031384
- ZK632.2 (uncharacterized protein): (RNAi) WBPaper00031384
- his-2: (RNAi) WBPaper00034765
- T12D8.9 (Protein PFC0760c-like): (RNAi) WBPaper00035420
- syf-1: (RNAi) WBPaper00006510
- F40G12.14: (RNAi) WBPaper00031384
- rps-19: (RNAi) WBPaper00006510
- dab-1: (RNAi) WBPaper00006510
- Y45F10B.9: (RNAi) WBPaper00031384
- hel-1: (RNAi) WBPaper00006510
- hip-1: (RNAi) WBPaper00035420
- eif-2beta: (RNAi) WBPaper00006510
- age-1: (RNAi) WBPaper00005424
- epg-3: (allele) WBPaper00036384
- rsp-2: (RNAi) WBPaper00034765
- epg-7: (allele) WBPaper00042320
- ccep-97: (RNAi) WBPaper00031384
- F58F12.1: (RNAi) WBPaper00006510
- F26D10.24: (RNAi) WBPaper00006510; (RNAi) WBPaper00053429
- T05A12.4: (RNAi) WBPaper00031384
- R04E5.t6: (RNAi) WBPaper00034765
- rpac-40: (RNAi) WBPaper00034765
- dhc-1: (RNAi) WBPaper00006510
- saps-1: (RNAi) WBPaper00034765
- dat-1: (RNAi) WBPaper00034765
- spg-7 (AFG3-like protein spg-7): (RNAi) WBPaper00006510
- his-39: (RNAi) WBPaper00034765
- gcy-6: (RNAi) WBPaper00031384
- pbs-3: (RNAi) WBPaper00006510; (RNAi) WBPaper00032236
- nhr-184: (RNAi) WBPaper00031384
- noah-2: (RNAi) WBPaper00006510
- unc-17: (RNAi) WBPaper00041267
- R151.13: (RNAi) WBPaper00006510
- T13A10.2: (RNAi) WBPaper00031384
- lgc-11: (RNAi) WBPaper00031384
- rpsa-1: (RNAi) WBPaper00006510
- nbs-1: (RNAi) WBPaper00006510
- snr-3: (RNAi) WBPaper00006510
- rps-12: (RNAi) WBPaper00006510
- srz-97: (RNAi) WBPaper00034765
- vps-36 (Vacuolar protein-sorting-associated protein 36): (RNAi) WBPaper00031384
- rpl-26: (RNAi) WBPaper00006510
- rps-10: (RNAi) WBPaper00006510
- nobh-1: (RNAi) WBPaper00034765
- R151.12: (RNAi) WBPaper00006510
- rpl-14: (RNAi) WBPaper00006510
- snr-1: (RNAi) WBPaper00006510
- copd-1: (RNAi) WBPaper00006510
- pmt-1: (RNAi) WBPaper00006510
- F53F1.14: (RNAi) WBPaper00034765
- T01H3.2: (RNAi) WBPaper00031384
- vha-5 (V-type proton ATPase 116 kDa subunit a 2): (RNAi) WBPaper00006510
- T01C3.11: (RNAi) WBPaper00006510
- smgl-1: (RNAi) WBPaper00006510
- vha-13: (RNAi) WBPaper00006510
- snr-4 (putative small nuclear ribonucleoprotein Sm D2): (RNAi) WBPaper00006510
- acs-1 (Medium-chain acyl-CoA ligase ACSF2, mitochondrial): (RNAi) WBPaper00032236
- vps-32.1: (RNAi) WBPaper00006510
- C32D5.10: (RNAi) WBPaper00031384
- F40G12.13: (RNAi) WBPaper00031384
- slc-25A51: (RNAi) WBPaper00034765
- shk-1: (RNAi) WBPaper00041267
- C47B2.2: (RNAi) WBPaper00031384
- his-52: (RNAi) WBPaper00034765
- mogs-1: (RNAi) WBPaper00034765
- ntfc-1: (RNAi) WBPaper00034765
- F08H9.11: (RNAi) WBPaper00031384
- R10D12.10: (RNAi) WBPaper00034765
- cdc-5L: (RNAi) WBPaper00006510
- F56C11.5: (RNAi) WBPaper00034765
- tap-1: (RNAi) WBPaper00031384
- djr-1.1: (RNAi) WBPaper00031384
- R151.11: (RNAi) WBPaper00006510
- C06A5.8: (RNAi) WBPaper00031384
- slc-25A18.1: (RNAi) WBPaper00031384
- Y55D9A.2: (RNAi) WBPaper00031384
- bli-3: (RNAi) WBPaper00006510; (RNAi) WBPaper00034765
- rps-5: (RNAi) WBPaper00006510
- T27E4.11: (RNAi) WBPaper00031384
- rpl-15: (RNAi) WBPaper00006510
- his-27: (RNAi) WBPaper00034765
- rpl-17: (RNAi) WBPaper00006510
- pas-4: (RNAi) WBPaper00006510
- T01G5.7: (RNAi) WBPaper00031384
- F08G12.5 (RING-type domain-containing protein): (RNAi) WBPaper00031384
- slc-17.1: (RNAi) WBPaper00034765
- atg-7: (RNAi) WBPaper00031384
- epg-5: (allele) WBPaper00036384
- asp-4: (RNAi) WBPaper00031384; (RNAi) WBPaper00032368
- F09C8.2: (RNAi) WBPaper00034765
- mlt-8: (RNAi) WBPaper00006510
- dnj-13: (RNAi) WBPaper00053429
- act-4 (Actin;Actin-4): (RNAi) WBPaper00006510
- usp-50 (ubiquitinyl hydrolase 1): (RNAi) WBPaper00006510
- sel-1: (RNAi) WBPaper00042360
- cky-1: (RNAi) WBPaper00006510
- pod-2: (RNAi) WBPaper00006510
- eef-1A.2 (Elongation factor 1-alpha): (RNAi) WBPaper00006510
- T07F12.4: (RNAi) WBPaper00031384
- cpr-2: (RNAi) WBPaper00031384
- lit-1: (RNAi) WBPaper00006510
- gtbp-1: (allele) WBPaper00064987; (RNAi) WBPaper00064987
- hsp-110 (Heat shock protein 110): (RNAi) WBPaper00034765; (RNAi) WBPaper00053429; (RNAi) WBPaper00059669
- mir-4926: (RNAi) WBPaper00034765
- ril-1: (RNAi) WBPaper00006510
- coa-4 (Cytochrome Oxidase Assembly subunits): (RNAi) WBPaper00034765
- R12E2.17: (RNAi) WBPaper00006510
- mpst-2: (RNAi) WBPaper00034765
- C45G7.4: (RNAi) WBPaper00031384
- emb-4 (AAA_12 domain-containing protein;DNA2/NAM7 helicase-like C-terminal domain-containing protein;Intron-binding protein aquarius): (RNAi) WBPaper00034765
- nhr-138: (RNAi) WBPaper00031384
- pbs-4: (RNAi) WBPaper00006510
- rpl-36A: (RNAi) WBPaper00006510
- Y55F3BR.1: (RNAi) WBPaper00031384
- rpl-21: (RNAi) WBPaper00006510
- tag-322: (RNAi) WBPaper00031384
- rml-4: (RNAi) WBPaper00006510
- dbl-1: (RNAi) WBPaper00034765
- rps-18: (RNAi) WBPaper00006510
- F55H2.5: (RNAi) WBPaper00031384
- rpl-24: (RNAi) WBPaper00006510
- W07E11.1 (glutamate synthase (NADH)): (RNAi) WBPaper00031384
- ulp-3: (RNAi) WBPaper00031384
- vha-4: (RNAi) WBPaper00032236
- cyn-7: (RNAi) WBPaper00031384
- rpn-11: (RNAi) WBPaper00006510
- snu-13: (RNAi) WBPaper00006510
- dnj-7: (RNAi) WBPaper00031384
- cct-1: (RNAi) WBPaper00006510
- prp-8: (RNAi) WBPaper00006510
- tba-8: (RNAi) WBPaper00034765
- clec-213: (RNAi) WBPaper00031384
- acox-1.6: (RNAi) WBPaper00031384
- ulp-2: (RNAi) WBPaper00006510; (RNAi) WBPaper00032236
- sbp-1: (RNAi) WBPaper00006510
- rfp-1: (RNAi) WBPaper00031384
- Y39E4B.10: (RNAi) WBPaper00006510
- D1007.20: (RNAi) WBPaper00006510
- rpl-8: (RNAi) WBPaper00006510
- Y17G9B.4: (RNAi) WBPaper00031384
- T20D3.14: (RNAi) WBPaper00034765
- atf-6: (RNAi) WBPaper00041851
- nsf-1: (RNAi) WBPaper00006510
- rpt-5: (RNAi) WBPaper00006510
- nhr-23: (RNAi) WBPaper00006510
- fut-4: (RNAi) WBPaper00034765
- hsp-70: (RNAi) WBPaper00035420
- T25G12.3: (RNAi) WBPaper00034765
- mog-5: (RNAi) WBPaper00006510
- spcs-3: (RNAi) WBPaper00006510
- usp-48: (RNAi) WBPaper00034765
- eif-3.E: (RNAi) WBPaper00006510
- F52C6.3: (RNAi) WBPaper00006510; (RNAi) WBPaper00032236
- Y116A8C.50: (RNAi) WBPaper00006510
- tor-2: (RNAi) WBPaper00031384
- glf-1: (RNAi) WBPaper00032236
- rpl-11.2: (RNAi) WBPaper00006510
- F57B9.3: (RNAi) WBPaper00006510
- slc-25A18.2: (RNAi) WBPaper00031384
- top-1: (RNAi) WBPaper00034765
- lin-49: (RNAi) WBPaper00034765
- C37C3.2: (RNAi) WBPaper00006510
- cct-7: (RNAi) WBPaper00006510
- act-1: (RNAi) WBPaper00006510
- dnj-2: (RNAi) WBPaper00031384
- prp-31: (RNAi) WBPaper00006510
- F53G12.12: (RNAi) WBPaper00006510
- acn-1: (RNAi) WBPaper00006510
- catp-6 (Cation-transporting ATPase 13A3;Cation-transporting P-type ATPase N-terminal domain-containing protein;putative cation-transporting ATPase catp-6): (RNAi) WBPaper00031384; (RNAi) WBPaper00032527
- ubc-6: (RNAi) WBPaper00031384
- rab-11.2 (Ras-related protein Rab-25): (RNAi) WBPaper00034765
- ver-4 (Tyrosine-protein kinase receptor ver-4): (RNAi) WBPaper00031384
- act-2: (RNAi) WBPaper00006510
- lap-2: (RNAi) WBPaper00034765
- dcr-1 (Death-promoting deoxyribonuclease): (RNAi) WBPaper00034765
- pdi-2: (RNAi) WBPaper00034765
- rbx-1: (RNAi) WBPaper00034765
- pph-7: (RNAi) WBPaper00006510
- cdc-48.1: (RNAi) WBPaper00006510
- his-8: (RNAi) WBPaper00034765
- ctsa-4.2: (RNAi) WBPaper00031384
- Y57A10B.6: (RNAi) WBPaper00034765
- ran-4: (RNAi) WBPaper00006510
- rnf-5: (RNAi) WBPaper00031384
- ascc-1 (K Homology domain-containing protein): (RNAi) WBPaper00034765
- vps-41: (RNAi) WBPaper00031384
- uba-1: (RNAi) WBPaper00006510
- acbp-1: (RNAi) WBPaper00031384
- atp-5 (ATP synthase subunit d, mitochondrial): (RNAi) WBPaper00006510
- ubh-2: (RNAi) WBPaper00031384
- mir-5545 (ncRNA): (RNAi) WBPaper00042360
- gpa-17: (RNAi) WBPaper00006510
- bus-8B: (RNAi) WBPaper00006510
- ins-17: (RNAi) WBPaper00006510
- hgrs-1: (RNAi) WBPaper00032236
- duox-2: (RNAi) WBPaper00006510; (RNAi) WBPaper00034765
- acy-3: (RNAi) WBPaper00034765
- eif-2gamma: (RNAi) WBPaper00006510
- apa-2: (RNAi) WBPaper00031384
- div-1: (RNAi) WBPaper00034765
- F31F4.1 (Nucleotide-diphospho-sugar transferase domain-containing protein): (RNAi) WBPaper00034765
- B0250.19: (RNAi) WBPaper00006510
- cutl-27: (RNAi) WBPaper00034765
- Y45F10B.8: (RNAi) WBPaper00031384
- hmgs-1: (RNAi) WBPaper00006510
- lgg-2 (Protein lgg;Protein lgg-2): (RNAi) WBPaper00049000
- lpd-7: (RNAi) WBPaper00006510
- uba-2 (SUMO-activating enzyme subunit uba-2): (RNAi) WBPaper00034765
- C17D12.5: (RNAi) WBPaper00031384
- ubc-15: (RNAi) WBPaper00031384
- inf-1: (RNAi) WBPaper00006510
- F42C5.9: (RNAi) WBPaper00006510
- rps-2: (RNAi) WBPaper00006510
- ubh-3: (RNAi) WBPaper00031384
- lin-42: (RNAi) WBPaper00034765
- did-2: (RNAi) WBPaper00006510
- F54E7.11: (RNAi) WBPaper00006510
- T24C4.5: (RNAi) WBPaper00006510
- rab-5: (RNAi) WBPaper00006510
- T02H6.11: (RNAi) WBPaper00006510
- hsp-6: (RNAi) WBPaper00006510
- vha-3: (RNAi) WBPaper00032236
- uaf-2: (RNAi) WBPaper00006510
- Y4C6A.3: (RNAi) WBPaper00031384
- asb-2 (ATP synthase F(0) complex subunit B2, mitochondrial): (RNAi) WBPaper00006510
- plrg-1: (RNAi) WBPaper00006510
- erp-44.1: (RNAi) WBPaper00034765
- sly-1: (RNAi) WBPaper00006510
- C32D5.12: (RNAi) WBPaper00006510
- ptc-1: (RNAi) WBPaper00006510
- hif-1: (allele) WBPaper00046162
- lgg-1: (RNAi) WBPaper00031384; (RNAi) WBPaper00049000
- ubh-1: (RNAi) WBPaper00031384
- arc-1: (RNAi) WBPaper00055135
- alg-1: (RNAi) WBPaper00006510; (RNAi) WBPaper00034765
- ubc-9: (RNAi) WBPaper00034765
- lst-4: (RNAi) WBPaper00031384
- mir-353: (RNAi) WBPaper00006510
- mdt-30: (RNAi) WBPaper00034765
- atp-1: (RNAi) WBPaper00006510
- catp-4 (Sodium/potassium-transporting ATPase subunit alpha): (RNAi) WBPaper00034765
- atp-2 (ATP synthase subunit beta, mitochondrial): (RNAi) WBPaper00006510
- gei-13 (Gex-3-interacting protein 13): (RNAi) WBPaper00006510
- hsf-1: (RNAi) WBPaper00031384; (RNAi) WBPaper00034765; (RNAi) WBPaper00031873; 1 more
- rpn-7: (RNAi) WBPaper00032236
- lpd-3: (RNAi) WBPaper00034765
- dhcr-7: (RNAi) WBPaper00006510
- sor-1: (RNAi) WBPaper00006510
- T07C4.3: (RNAi) WBPaper00034765
- fbxb-50 (F-box domain-containing protein): (RNAi) WBPaper00034765
- asp-6: (RNAi) WBPaper00031384
- F28C6.11: (RNAi) WBPaper00006510
- col-176: (RNAi) WBPaper00034765
- der-2: (RNAi) WBPaper00042360
- F38E11.6: (RNAi) WBPaper00034765
- toe-4: (RNAi) WBPaper00031384
- pdr-1: (RNAi) WBPaper00031384
- rpl-6: (RNAi) WBPaper00006510
- snr-7 (putative small nuclear ribonucleoprotein G): (RNAi) WBPaper00006510
- apg-1: (RNAi) WBPaper00006510
- rpl-19: (RNAi) WBPaper00006510
- C01A2.4: (RNAi) WBPaper00031384
- vps-45: (RNAi) WBPaper00031384
- mlt-11: (RNAi) WBPaper00006510
- tba-2: (RNAi) WBPaper00006510
- cdc-48.2: (RNAi) WBPaper00032236
- sel-10: (RNAi) WBPaper00034765
- K11H12.12: (RNAi) WBPaper00006510
- rpn-3: (RNAi) WBPaper00032236
- his-54: (RNAi) WBPaper00034765
- anr-1: (RNAi) WBPaper00034765
- pign-1: (allele) WBPaper00050531; (allele) WBPaper00056057
- ctsa-4.1: (RNAi) WBPaper00031384
- vha-12: (RNAi) WBPaper00006510
- teg-4: (RNAi) WBPaper00006510
- F54E7.10: (RNAi) WBPaper00006510
- npp-8: (RNAi) WBPaper00006510
- manf-1: (allele) WBPaper00055101
- shq-1: (RNAi) WBPaper00031384
- rpl-23: (RNAi) WBPaper00006510
- C56G2.15: (RNAi) WBPaper00031384
- rpl-35: (RNAi) WBPaper00006510
- vps-26: (RNAi) WBPaper00034765
- F37A4.5 (Mov34/MPN/PAD-1 family protein): (RNAi) WBPaper00031384
- F56C9.12: (RNAi) WBPaper00031384
- snr-2: (RNAi) WBPaper00006510
- hrdl-1: (RNAi) WBPaper00031384; (RNAi) WBPaper00042360
- prp-9: (RNAi) WBPaper00006510
- dyf-1: (allele) WBPaper00064565
- sft-4: (RNAi) WBPaper00031384
- pbs-7: (RNAi) WBPaper00032236
- srd-56: (RNAi) WBPaper00034765
- rpl-31: (RNAi) WBPaper00006510
- C06A1.9: (RNAi) WBPaper00006510
- sftd-3: (RNAi) WBPaper00031384
- spat-3: (RNAi) WBPaper00031384
- T27E4.22: (RNAi) WBPaper00031384
- dnj-19: (RNAi) WBPaper00031384; (RNAi) WBPaper00034765
- fah-1: (RNAi) WBPaper00006510; (RNAi) WBPaper00036083
- F43G6.8: (RNAi) WBPaper00031384
- vha-15: (RNAi) WBPaper00006510; (RNAi) WBPaper00032236
- F42G2.5: (RNAi) WBPaper00031384
- rpm-1: (RNAi) WBPaper00031384
- sftb-1: (RNAi) WBPaper00006510
- skn-1: (allele) WBPaper00056554
- gipc-1: (RNAi) WBPaper00031384
- Y65B4A.2: (RNAi) WBPaper00031384
- egl-45: (RNAi) WBPaper00006510
- gldi-6: (RNAi) WBPaper00034765
- F47G4.4 (WD_REPEATS_REGION domain-containing protein): (RNAi) WBPaper00031384
- C03H5.10: (RNAi) WBPaper00006510
- R04E5.7: (RNAi) WBPaper00034765
- T19B10.2: (RNAi) WBPaper00006510
- fbxb-54: (RNAi) WBPaper00034765
- rps-26 (Small ribosomal subunit protein eS26): (RNAi) WBPaper00006510
- rps-21 (Small ribosomal subunit protein eS21): (RNAi) WBPaper00006510
- rpl-7: (RNAi) WBPaper00006510
- mtm-3: (allele) WBPaper00045661
- F32H2.6: (RNAi) WBPaper00006510
- tps-1: (RNAi) WBPaper00031384
- his-49: (RNAi) WBPaper00034765
- ahcy-1: (RNAi) WBPaper00006510
- B0250.7: (RNAi) WBPaper00006510
- smf-1: (RNAi) WBPaper00031384
- trpa-1: (RNAi) WBPaper00034765
- set-21: (RNAi) WBPaper00006510
- mes-4: (RNAi) WBPaper00034765
- dnj-27 (DnaJ homolog subfamily C member 10;Thioredoxin domain-containing protein): (RNAi) WBPaper00042360
- rps-15: (RNAi) WBPaper00006510
- T20D3.13: (RNAi) WBPaper00034765
- sup-39 (ncRNA): (RNAi) WBPaper00031384
- rpl-13: (RNAi) WBPaper00006510
- nog-1: (RNAi) WBPaper00006510
- gbf-1: (RNAi) WBPaper00006510
- nhr-100: (RNAi) WBPaper00031384
- pbs-5: (RNAi) WBPaper00006510
- hsp-4: (RNAi) WBPaper00031384
- pbs-1: (RNAi) WBPaper00006510
- nhr-18: (RNAi) WBPaper00031384
- pqn-68 (D-aminoacyl-tRNA deacylase): (RNAi) WBPaper00034765
- spcs-1: (RNAi) WBPaper00006510
- tmed-3: (RNAi) WBPaper00031384
- tfg-1: (RNAi) WBPaper00006510
- vha-6: (RNAi) WBPaper00006510
- Y65B4A.8: (RNAi) WBPaper00034765
- szy-4: (RNAi) WBPaper00031384
- rpn-10: (allele) WBPaper00049177
- let-767: (RNAi) WBPaper00006510
- set-1: (RNAi) WBPaper00034765
- rpb-2: (RNAi) WBPaper00006510
- rps-16: (RNAi) WBPaper00006510
- T12F5.2: (RNAi) WBPaper00031384
- erfa-3: (RNAi) WBPaper00006510
- T08D2.5: (RNAi) WBPaper00031384
- rnf-126: (RNAi) WBPaper00031384
- eftu-2 (Tr-type G domain-containing protein): (RNAi) WBPaper00006510
- rpl-39 (Large ribosomal subunit protein eL39): (RNAi) WBPaper00006510
- F15D4.4 (Peptidase C1A papain C-terminal domain-containing protein): (RNAi) WBPaper00031384
- paxt-1: (RNAi) WBPaper00031384
- ran-1: (RNAi) WBPaper00006510
- C01G6.4: (RNAi) WBPaper00031384
- R12E2.13: (RNAi) WBPaper00031384
- rplp-2.2: (RNAi) WBPaper00034765
- nekl-2: (RNAi) WBPaper00006510
- R07E4.1: (RNAi) WBPaper00031384
- cus-2: (RNAi) WBPaper00034765
- his-20: (RNAi) WBPaper00034765
- act-3: (RNAi) WBPaper00006510
- col-158: (RNAi) WBPaper00034765
- T20D3.12: (RNAi) WBPaper00034765
- his-6: (RNAi) WBPaper00034765
- K08D12.3: (RNAi) WBPaper00006510
- cct-6: (RNAi) WBPaper00006510
- K11H12.13: (RNAi) WBPaper00006510
- nap-1: (RNAi) WBPaper00034765
- hlh-13: (RNAi) WBPaper00006510
- his-17: (RNAi) WBPaper00034765
- K12C11.1 (Peptidase M24 domain-containing protein;Xaa-Pro dipeptidase): (allele) WBPaper00035491
- erfa-1 (Eukaryotic peptide chain release factor subunit 1): (RNAi) WBPaper00006510
- cup-2: (RNAi) WBPaper00042360
- T08D2.4: (RNAi) WBPaper00031384
- vps-22: (RNAi) WBPaper00031384
- snr-5: (RNAi) WBPaper00006510
- nprl-3: (RNAi) WBPaper00031384
- sap-49: (RNAi) WBPaper00006510
- pbs-2: (RNAi) WBPaper00006510
- gfl-1: (RNAi) WBPaper00034765
- hsp-16.11: (RNAi) WBPaper00031384
- cct-5: (RNAi) WBPaper00006510; (RNAi) WBPaper00034765
- T27E4.10: (RNAi) WBPaper00031384
- epg-4: (allele) WBPaper00036384
- fars-3: (RNAi) WBPaper00006510
- H40L08.9 (uncharacterized protein): (RNAi) WBPaper00034765
- brc-1: (RNAi) WBPaper00031384
- Y71F9AL.12: (RNAi) WBPaper00006510
- pigv-1: (RNAi) WBPaper00034765
- H40L08.3: (RNAi) WBPaper00034765
- rpn-6.1: (RNAi) WBPaper00006510
- lin-61: (RNAi) WBPaper00034765
- gsp-2: (RNAi) WBPaper00031384

Further genes annotated to more specific terms (45):
- F56G4.10
- prmt-5 (Protein arginine N-methyltransferase 5)
- vhl-1 (von Hippel-Lindau tumor suppressor homolog)
- trx-3 (protein-disulfide reductase)
- skr-1 (Skp1-related protein)
- K11D2.1 (RCC1 domain-containing protein 1)
- C10E2.2 (F-box domain-containing protein)
- ubr-5 (E3 ubiquitin-protein ligase UBR5)
- ned-8 (Ubiquitin-like protein NEDD8)
- chn-1 (E3 ubiquitin-protein ligase CHIP)
- png-1 (Peptide-N(4)-(N-acetyl-beta-glucosaminyl)asparagine amidase)
- cul-1 (Cullin-1)
- wdr-5.2 (WD repeat-containing protein wdr-5.2)
- trxr-1 (Thioredoxin reductase 1;thioredoxin-disulfide reductase)
- cbp-1 (Protein cbp-1)
- rft-1 (Riboflavin transporter rft-1)
- C18B12.4 (RING-type domain-containing protein)
- egrh-1 (Early growth response factor homolog 1)
- csn-5 (COP9 signalosome complex subunit 5)
- nuo-2 (NADH dehydrogenase)
- fbxl-1 (F-box/LRR-repeat protein fbxl-1)
- ubq-1 (Ubiquitin-related)
- tsp-12 (Tetraspanin-12)
- skr-9 (Skp1-related protein)
- etc-1 (E3 ubiquitin-protein ligase etc-1)
- amph-1 (Amphiphysin)
- egl-9 (Hypoxia-inducible factor prolyl hydroxylase)
- Y47D7A.13 (Prion-like-(Q/N-rich)-domain-bearing protein)
- fem-1 (Sex-determining protein fem-1)
- cul-6 (Cullin-6)
- ufd-2 (Ubiquitin conjugation factor E4 ufd-2)
- trxr-2 (putative glutathione reductase 2)
- swan-1 (WD_REPEATS_REGION domain-containing protein)
- fsn-1 (F-box/SPRY domain-containing protein 1)
- Y59A8A.8 (SAM-dependent methyltransferase)
- csn-1 (COP9 signalosome complex subunit 1)
- rft-2 (Riboflavin transporter;Riboflavin transporter rft-2)
- agef-1 (SEC7 domain-containing protein)
- C17H11.6 (RBR-type E3 ubiquitin transferase)
- C30F2.2 (RING-type domain-containing protein)
- csn-4 (COP9 signalosome complex subunit 4)
- cul-2 (Cullin-2)
- trx-1 (Thioredoxin-1)
- F56G4.8 (ncRNA)
- skr-8 (Skp1-related protein)
